Organism: Mus musculus
Source: Gene Ontology annotations
Aspect: biological process
Evidence codes: IEA electronic annotation; ISO sequence orthology

Genes annotated directly (2):
- Spp1 (secreted phosphoprotein 1): involved in, ISO
- Igf2 (insulin-like growth factor 2): involved in, ISO

Genes annotated directly: involved in, IEA (4):
F7 Avp Cyp1a1 Tiparp

Further genes annotated to more specific terms (3):
Ahr, Pde2a, Slc46a3

GO term: response to 2,3,7,8-tetrachlorodibenzodioxine
Any process that results in a change in state or activity of a cell or an organism (in terms of movement, secretion, enzyme production, gene expression, etc.) as a result of a 2,3,7,8-tetrachlorodibenzodioxine stimulus.
Identifier: GO:1904612
Synonyms: response to dioxin; response to TCDD
Parent terms: is a response to chemical
Child terms with annotated genes: cellular response to 2,3,7,8-tetrachlorodibenzodioxine (3)
